Organism: Homo sapiens
Source: Enrichr library Rummagene signatures
Set type: gene sets mined from supplementary tables of open-access papers
Resource: https://rummagene.com/

Labelled down (106):
IL2RA, LDLR, NCOA2, NPR2, RARB, PDE2A, RORA, DLC1, CD28, KLF15, NHSL2, PEAK1, IGF1R, CD6, P2RX7, SETD7, GATA3, CXCR6, RORC, PPM1H, GPM6A, STEAP2, PTGER2, ITK, FOSL2,
SEMA4D, IL7R, OSM, VDR, MSC, AXIN2, CCR2, TLE1, KANK2, SMPD3, CCR5, EGR2, BMPR2, WNK2, BCL11B, IL18R1, ZBTB38, CD4, CD14, BACH1, ACKR3, ZKSCAN4, IL6ST, CDH23, HIPK3,
CAMK4, PRDM1, KLF9, ZKSCAN3, RAPGEF2, ARHGAP5, SERPINB2, DGKG, FFAR2, CCR4, PDP2, FOXP3, PEX13, CITED2, NRG1, PAWR, DUSP7, ATP4B, KCNE3, TLR4, VSTM2L, F2R, GDF11, EOMES, GPR15,
IL23R, CYSLTR2, PTGER4, IL17RB, CSPG4, ERN1, GPR132, MLLT3, TRPM6, CTTNBP2NL, NLRC4, LEF1, SLC8A1, VCAN, EPAS1, ACVR1B, IL33R, LRP6, NOD2, ITGA3, DOCK5, CD2, CRTAM, SSH2, JAG1,
CD8A, SEMA3C, FBP1, TIAM1, GATA2, CCR7

Gene list: PMC9113984-41598 2022 12178 MOESM6 ESM.xlsx-2021 11 29 GO BP Cats Down 24h-Unnamed 10
Study: PMC9113984
